Organism: Drosophila melanogaster
Source: Alliance of Genome Resources curated wild-type expression

Genes expressed here (1):
- Gr28a (Gustatory receptor 28a): (third instar larval stage, in situ reporter) PMID:29367405

Structure: abdominal 1 ventral multidendritic neuron v'td1
Any larval abdominal ventral multidendritic neuron v'td1 (FBbt:00002573) that has its soma located in some larval abdominal segment 1 (FBbt:00001748).
Identifier: FBbt:00002574
Parent terms: is a larval abdominal 1 neuron; is a larval abdominal ventral multidendritic neuron v'td1
